Organism: Canis lupus familiaris
Source: Gene Ontology annotations
Aspect: molecular function
Evidence codes: IBA biological aspect of ancestor; IEA electronic annotation

Genes annotated directly (2):
- ST6GALNAC1: enables, IEA; IBA
- ST6GALNAC2: enables, IEA

Genes annotated directly: enables, IBA; IEA (4):
ST6GALNAC3, ST6GALNAC6, ST6GALNAC4, ST6GALNAC5

GO term: alpha-N-acetylgalactosaminide alpha-2,6-sialyltransferase activity
Catalysis of the reaction: CMP-N-acetylneuraminate + glycano-(1->3)-(N-acetyl-alpha-D-galactosaminyl)-glycoprotein = CMP + glycano-[(2->6)-alpha-N-acetylneuraminyl]-(N-acetyl-D-galactosaminyl)-glycoprotein.
Identifier: GO:0001665
Parent terms: is a sialyltransferase activity
